developmental and epileptic encephalopathy 28
Homo sapiens, Rat Genome Database disease ontology annotations

A developmental and epileptic encephalopathy characterized by onset in the first months of life of refractory seizures, severe axial hypotonia, and profoundly impaired psychomotor development that has material basis in homozygous or compound heterozygous mutation in the WWOX gene on chromosome 16q23.

Identifier: DOID:0080452
Synonyms: DEE28; early infantile epileptic encephalopathy 28; EIEE28
Parent terms: is a early infantile epileptic encephalopathy; is a autosomal recessive disease; is a developmental and epileptic encephalopathy
Evidence codes: IAGP association of genotype and phenotype

Genes annotated directly (1):
- WWOX (WW domain containing oxidoreductase): IAGP from ClinVar; IAGP from OMIM; IAGP from ClinVar PMID:11572989; 7 more
